Organism: Homo sapiens
Source: Harmonizome dataset GO Molecular Function Annotations 2015
Set type: molecular function

Genes (69):
CTNS, OCA2, PDPN, PEX3, SERINC1, SERINC2, SERINC3, SERINC5, SLC15A4, SLC16A12, SLC17A6, SLC17A7, SLC17A8, SLC1A1, SLC1A2, SLC1A3, SLC1A4, SLC1A5, SLC1A6, SLC1A7, SLC25A12, SLC25A13, SLC25A15, SLC25A22, SLC32A1,
SLC36A1, SLC36A2, SLC36A3, SLC36A4, SLC38A1, SLC38A10, SLC38A11, SLC38A2, SLC38A3, SLC38A4, SLC38A5, SLC38A6, SLC38A7, SLC38A8, SLC38A9, SLC3A1, SLC3A2, SLC43A1, SLC43A2, SLC66A1, SLC6A1, SLC6A11, SLC6A12, SLC6A13, SLC6A14,
SLC6A15, SLC6A19, SLC6A20, SLC6A5, SLC6A8, SLC6A9, SLC7A1, SLC7A10, SLC7A11, SLC7A13, SLC7A14, SLC7A2, SLC7A3, SLC7A4, SLC7A5, SLC7A6, SLC7A7, SLC7A8, SLC7A9

Set: amino acid transmembrane transporter activity
Catalysis of the transfer of amino acids from one side of a membrane to the other. Amino acids are organic molecules that contain an amino group and a carboxyl group. (Gene Ontology, GO_0015171)
Link: http://amigo.geneontology.org/amigo/term/GO:0015171
